Relations of Homo sapiens KPNA3 in MSigDB transcription factor motif sets, through Pathway Commons

KPNA3 has its expression controlled by CEBPA; CEBPB; GFI1; IRF1; IRF7; MEF2A; POU2F1; SOX9; SP1; STAT1; STAT2; TBP.